# UNCX (UNC homeobox)

Organism: Homo sapiens
Source: ChEA3 tissue library, colon
Content: genes co-expressed with the factor in samples of this tissue

Co-expressed genes (300):
CACNG7, SOX3, SLC32A1, SCRT1, RP11-216N14.5, SCRT2, GDF3, TRAPPC13P1, PHF21B, MEGF10, PAX7, NKAIN1, PAX3, TUBA1A, LBX1, TUBB2B, DCX, CELF3, HES5, IGLON5, GSX2, FGFBP3, PLPPR3, SEMA5B, FNDC5,
GPR50, TTYH1, ROBO3, IRX1, NHLH1, GPC2, STMN4, ZIC4, BTBD17, TMSB15A, FAM181A, ZIC3, PDZD4, LRRC4B, DPYSL4, ELAVL3, GDAP1L1, MAP6, VANGL2, NKAIN4, CELSR2, IGFBPL1, ADGRA1, PTF1A, NSG2,
CRMP1, SLC6A5, DPYSL5, MAGEL2, PAX6, RHBDL3, TAGLN3, TKTL1, CAMKV, CRB2, CNTFR, GNG3, PTPRZ1, TMEM196, CNTN2, SPSB4, GPR173, DCC, ACTL6B, FABP7, NEUROD4, SEPTIN3, RCOR2, HOXC10, CRYGC,
P2RX3, CRYGFP, SLC17A6, TMEM151B, WNT7A, APLP1, IGDCC3, CRYGEP, CCDC184, NCAN, MSI1, MAGED4B, SYT4, SOX1, SDK2, CHRNA4, PCBP4, ST8SIA2, NEUROG2, ARK2C, WNT7B, SLC7A3, STMN2, BSN, CRYGD,
CCDC140, CRABP1, KIF1A, GAP43, SLIT1, NUDT10, LAMP5, KIF5C, GAD2, SCUBE2, APC2, SLITRK1, MAP2, MGAT5B, INA, PLP1, PCDH8, POU3F3, NEUROG1, RFX4, SYT2, ATP1A3, KIF5A, FBLL1, ZIC1,
NCAM1, CENPVL1, RP11-141O19.1, DLL3, LRRN1, NACAD, POU4F1, FIMP1, BEX1, CERS1, MEX3A, PIANP, ARHGAP33, EFNB3, SBK1, GPM6B, NHLH2, MLLT11, ASTN1, NES, MYT1, RND2, ELAVL4, RAB6B, STOX2,
ZDHHC22, POU3F2, C6orf118, ZNF423, SALL2, FAM131B, MAGED4, CTNND2, RGMA, TMEM185AP1, TFAP2B, FAM219A, DISP3, BRSK1, LRRC55, CCDC160, HOXB1, SOX2, IRX3, CADM4, SALL1, LHX5, SYT11, GRIA2, RGS8,
PJA1, HDAC6, RIMS3, FEZ1, PPP1R17, LLGL1, GDI1, MEIS3, RP11-546B8.6, CTSLP4, PAK3, SHISA7, AFF2, KCNC1, TUBB3, ANOS1, XKR7, PNMA8A, NUDT11, LL0XNC01-240C2.1, BRSK2, KRTAP21-1, EPHA3, WASF3, TLCD3B,
NLGN3, TAFA5, PRR36, CNIH2, CSPG5, EPHB1, DNER, KLHDC8A, RAB3C, SMOC1, ZMYM3, CACNG4, RPL10, MSANTD3-TMEFF1, RTL5, FZD10, ENO2, GAL3ST3, DLG4, DRD2, ASIC4, SRRM4, NAP1L3, CELSR3, MAGED1,
MAPK8IP2, EFS, PTPRS, TTBK1, CENPVL3, GAREM2, FGD1, OR7E101P, MAGED2, HS6ST1, C14orf132, OR4A11P, TUBB4A, PPFIA4, SLC1A2, DBX2, L1CAM, NREP, RP3-403A15.5, LINGO1, KIF3C, ARNT2, TH, DMRTC1B, ECEL1,
C1QL4, MRPL9P1, PAX2, ROBO2, NLGN2, B4GALNT4, NYAP1, SV2A, ADD2, CDH4, CASKIN1, FAM171A2, TUBB, CLCN4, CPXM1, ADCYAP1R1, KLHL1, OBSL1, ANKRD13B, KRTAP10-7, CDK5R1, NEFL, USP11, DNAJB5, IRX5,
NMNAT2, VSTM2L, HRH3, MTCL3, CDKN1C, CARMIL3, ANKRD6, PCDHGB6, BOC, PABPC1L2B, ADGRB2, CASTOR3P, ABAT, AC009336.19, SLC35F1, PNMA6A, KIF21B, CSRNP3, INSM1, ZBTB12, MEX3B, TCEAL7, STX1B, FAM181B, OTP
